Set: Multiple Endocrine Neoplasia Type 1
Species: Homo sapiens
Database: Enrichr library DisGeNET
Set type: genes associated with a disease
Resource: https://www.disgenet.org

Genes (110):
- TMED7-TICAM2 (TMED7-TICAM2 readthrough)
- CDKN1A (cyclin dependent kinase inhibitor 1A)
- HTC2 (hypertrichosis 2 (generalized, congenital))
- RIMS2 (regulating synaptic membrane exocytosis 2)
- GFAP (glial fibrillary acidic protein)
- POTEF (POTE ankyrin domain family member F)
- GH1 (growth hormone 1)
- MEN1 (menin 1)
- SDHA (succinate dehydrogenase complex flavoprotein subunit A)
- SUV39H1 (SUV39H1 histone lysine methyltransferase)
- NTRK1 (neurotrophic receptor tyrosine kinase 1)
- FKBP2 (FKBP prolyl isomerase 2)
- CDKN2B (cyclin dependent kinase inhibitor 2B)
- SDHB (succinate dehydrogenase complex iron sulfur subunit B)
- INTS2 (integrator complex subunit 2)
- SLC8A1 (solute carrier family 8 member A1)
- INS (insulin)
- GNA12 (G protein subunit alpha 12)
- IGF1 (insulin like growth factor 1)
- CAPN1 (calpain 1)
- EPHB1 (EPH receptor B1)
- TMED7 (transmembrane p24 trafficking protein 7)
- ALB (albumin)
- SMAD3 (SMAD family member 3)
- GRN (granulin precursor)
- UCP1 (uncoupling protein 1)
- RET (ret proto-oncogene)
- PIK3CA (phosphatidylinositol-4,5-bisphosphate 3-kinase catalytic subunit alpha)
- GAST (gastrin)
- CHGA (chromogranin A)
- DAXX (death domain associated protein)
- PIK3CG (phosphatidylinositol-4,5-bisphosphate 3-kinase catalytic subunit gamma)
- GNAS (GNAS complex locus)
- HRAS (HRas proto-oncogene, GTPase)
- PTH (parathyroid hormone)
- CHST4 (carbohydrate sulfotransferase 4)
- CDKN3 (cyclin dependent kinase inhibitor 3)
- RPL10 (ribosomal protein L10)
- MEG3 (maternally expressed 3)
- NEUROD1 (neuronal differentiation 1)
- POMC (proopiomelanocortin)
- SST (somatostatin)
- FAU (FAU ubiquitin like and ribosomal protein S30 fusion)
- BGLAP (bone gamma-carboxyglutamate protein)
- CDKN1B (cyclin dependent kinase inhibitor 1B)
- RASSF7 (Ras association domain family member 7)
- ZNRD2 (zinc ribbon domain containing 2)
- CDC73 (cell division cycle 73)
- TSC1 (TSC complex subunit 1)
- BRCA2 (BRCA2 DNA repair associated)
- PTCH1 (patched 1)
- VDR (vitamin D receptor)
- CDK4 (cyclin dependent kinase 4)
- PTPA (protein phosphatase 2 phosphatase activator)
- GAPDH (glyceraldehyde-3-phosphate dehydrogenase)
- BMS1 (BMS1 ribosome biogenesis factor)
- CASP8 (caspase 8)
- KLK6 (kallikrein related peptidase 6)
- PRMT5 (protein arginine methyltransferase 5)
- TCHP (trichoplein keratin filament binding)
- PPY (pancreatic polypeptide)
- CCND1 (cyclin D1)
- PRL (prolactin)
- FGF3 (fibroblast growth factor 3)
- PPP2R5B (protein phosphatase 2 regulatory subunit B'beta)
- SF1 (splicing factor 1)
- DNAH8 (dynein axonemal heavy chain 8)
- PPP1CA (protein phosphatase 1 catalytic subunit alpha)
- TP53 (tumor protein p53)
- CALB1 (calbindin 1)
- GSTP1 (glutathione S-transferase pi 1)
- VEGFA (vascular endothelial growth factor A)
- GHRH (growth hormone releasing hormone)
- ATRX (ATRX chromatin remodeler)
- HPT (hypoparathyroidism)
- ELK3 (ETS transcription factor ELK3)
- FOXN3 (forkhead box N3)
- FOXA2 (forkhead box A2)
- EIF4EBP3 (eukaryotic translation initiation factor 4E binding protein 3)
- NEUROG3 (neurogenin 3)
- SLC6A2 (solute carrier family 6 member 2)
- PYGM (glycogen phosphorylase, muscle associated)
- CDKN2C (cyclin dependent kinase inhibitor 2C)
- CASR (calcium sensing receptor)
- APC (APC regulator of Wnt signaling pathway)
- CYP24A1 (cytochrome P450 family 24 subfamily A member 1)
- SCG2 (secretogranin II)
- DCTN6 (dynactin subunit 6)
- SDHD (succinate dehydrogenase complex subunit D)
- SEA (S13 erythroblastosis (avian) oncogene homolog)
- PIK3CB (phosphatidylinositol-4,5-bisphosphate 3-kinase catalytic subunit beta)
- PSMD9 (proteasome 26S subunit, non-ATPase 9)
- MMP9 (matrix metallopeptidase 9)
- PDX1 (pancreatic and duodenal homeobox 1)
- CIB1 (calcium and integrin binding 1)
- FGF2 (fibroblast growth factor 2)
- VHL (von Hippel-Lindau tumor suppressor)
- GCG (glucagon)
- ABO (ABO, alpha 1-3-N-acetylgalactosaminyltransferase and alpha 1-3-galactosyltransferase)
- AMHR2 (anti-Mullerian hormone receptor type 2)
- TICAM2 (TIR domain containing adaptor molecule 2)
- AIP (AHR interacting HSP90 co-chaperone)
- PIK3CD (phosphatidylinositol-4,5-bisphosphate 3-kinase catalytic subunit delta)
- PLCB3 (phospholipase C beta 3)
- CA9 (carbonic anhydrase 9)
- ACTB (actin beta)
- NRAS (NRAS proto-oncogene, GTPase)
- MTOR (mechanistic target of rapamycin kinase)
- IFI27 (interferon alpha inducible protein 27)
- PRKAR1A (protein kinase cAMP-dependent type I regulatory subunit alpha)
